EML4
Homo sapiens, miEAA, NPInter mature

microRNAs (39):
- hsa-miR-432-3p
- hsa-miR-142-3p
- hsa-miR-520c-3p
- hsa-miR-6884-5p
- hsa-miR-4306
- hsa-miR-136-3p
- hsa-miR-503-3p
- hsa-miR-488-3p
- hsa-miR-377-3p
- hsa-miR-195-3p
- hsa-miR-519c-3p
- hsa-miR-519b-3p
- hsa-miR-497-3p
- hsa-miR-518e-3p
- hsa-miR-1206
- hsa-miR-103a-2-5p
- hsa-miR-758-3p
- hsa-miR-16-1-3p
- hsa-miR-4676-3p
- hsa-miR-185-3p
- hsa-miR-518f-3p
- hsa-miR-424-5p
- hsa-miR-518d-3p
- hsa-miR-3189-3p
- hsa-miR-519a-3p
- hsa-miR-363-5p
- hsa-miR-877-3p
- hsa-miR-523-3p
- hsa-miR-526a-5p
- hsa-miR-15b-5p
- hsa-miR-4644
- hsa-miR-409-3p
- hsa-miR-330-3p
- hsa-miR-652-3p
- hsa-miR-296-3p
- hsa-miR-203a-3p
- hsa-miR-2054
- hsa-miR-1197
- hsa-miR-522-3p
